Organism: Homo sapiens
Source: Harmonizome dataset Rummagene Transcription Factor Associations 2026
Set type: transcription factor
Association: gene-transcription factor associations from automated text-mining of biomedical literature
Measurement: association by text-mining

Genes (10):
CCR2, CCR4, CCR7, CD69, FAS, ICOS, IL7R, SELL, TNFRSF18, TNFRSF4

Gene set: PMC12778058-sciadv.aea0567_sm.pdf-110-TCF1_HNF1A
Study: PMC12778058
